Organism: Homo sapiens
Source: miEAA, NPInter mature

microRNAs (84):
- hsa-miR-1184
- hsa-miR-1236-3p
- hsa-miR-129-5p
- hsa-miR-1290
- hsa-miR-1305
- hsa-miR-136-3p
- hsa-miR-140-3p
- hsa-miR-142-3p
- hsa-miR-143-3p
- hsa-miR-145-3p
- hsa-miR-146a-3p
- hsa-miR-146b-3p
- hsa-miR-149-3p
- hsa-miR-152-3p
- hsa-miR-181c-3p
- hsa-miR-1827
- hsa-miR-199a-3p
- hsa-miR-199a-5p
- hsa-miR-199b-3p
- hsa-miR-199b-5p
- hsa-miR-200b-5p
- hsa-miR-200c-3p
- hsa-miR-203a-3p
- hsa-miR-204-5p
- hsa-miR-205-3p
- hsa-miR-211-5p
- hsa-miR-2113
- hsa-miR-216a-3p
- hsa-miR-224-5p
- hsa-miR-27b-3p
- hsa-miR-299-3p
- hsa-miR-301b-3p
- hsa-miR-302a-3p
- hsa-miR-302b-3p
- hsa-miR-302d-3p
- hsa-miR-302e
- hsa-miR-3064-3p
- hsa-miR-3129-5p
- hsa-miR-34b-3p
- hsa-miR-361-3p
- hsa-miR-3681-3p
- hsa-miR-369-3p
- hsa-miR-370-3p
- hsa-miR-372-3p
- hsa-miR-373-3p
- hsa-miR-374c-5p
- hsa-miR-375-3p
- hsa-miR-378a-3p
- hsa-miR-378b
- hsa-miR-378c
- hsa-miR-379-3p
- hsa-miR-382-5p
- hsa-miR-423-5p
- hsa-miR-429
- hsa-miR-432-3p
- hsa-miR-4324
- hsa-miR-4329
- hsa-miR-451a
- hsa-miR-4770
- hsa-miR-495-3p
- hsa-miR-499a-3p
- hsa-miR-5195-3p
- hsa-miR-520a-5p
- hsa-miR-520b-3p
- hsa-miR-520c-3p
- hsa-miR-520d-5p
- hsa-miR-520e-3p
- hsa-miR-532-3p
- hsa-miR-548d-3p
- hsa-miR-5590-3p
- hsa-miR-5688
- hsa-miR-6088
- hsa-miR-619-3p
- hsa-miR-633
- hsa-miR-650
- hsa-miR-6504-3p
- hsa-miR-655-3p
- hsa-miR-668-3p
- hsa-miR-670-5p
- hsa-miR-7-2-3p
- hsa-miR-802
- hsa-miR-874-3p
- hsa-miR-888-3p
- hsa-miR-935

microRNA set: ATG12
